SEBOX (SEBOX homeobox)
Homo sapiens, ChEA3 tissue library, lung

Content: genes co-expressed with the factor in samples of this tissue

Co-expressed genes (299):
MAMDC4, PROB1, ABCC2, TAS2R3, MYO1E, ACACA, MTCL1, AKR1C2, MARCKSL1P1, GLIS3, RP11-820K3.4, RP11-274J7.3, CNTNAP3P2, ZNF507, AC004022.8, EHBP1, GEN1, MID1, DNM1, PDE8A, LGSN, GPR135, ARHGEF28, ADAMTS10, NBEA,
SNX18P3, RP3-407E4.4, SLFNL1, AC003989.4, MTUS1, RP11-575G13.2, MKLN1, DNHD1, RP11-426K3.1, LDHAL6B, LHX4, IGF2BP1, ST6GAL2, AHNAK2, BIRC6, PAPPA, ANKRD18A, EID3, SF3A3P1, NCOA3, RP11-367O10.1, BMS1P22, TYRO3P, INVS, CTD-2010I16.1,
AOPEP, AP000769.1, RP11-419L9.1, IGF1R, AKR1C1, TBX18, CHRNG, SLC23A2, JAKMIP3, CTD-2146O16.1, OR13K1P, CTD-2571E19.3, HEATR5A, RP11-219A15.1, AC018463.4, RALGAPA1P1, PSMD10P1, DUXAP9, ALS2, THADA, OR13H1, PDE4D, NBPF22P, SYNE2, SMG1P3,
AC073109.2, CLDN20, ABCC3, SLCO1C1, POLR1A, RP11-470B22.1, NFAT5, KIAA0319, SCAND3P1, CNTNAP3, SLCO1B3, SNX18P10, AGFG1, PDZD8, SNX18P12, SUPT4H1P1, RP11-829H16.5, NANOGP6, ANAPC1, CPLANE1, NDUFS5P1, TAS2R50, RP11-385D13.1, PDE10A, AL589743.1,
KCTD9P1, ASIC3, ANKRD18B, RP5-1049G16.4, RP1-154J13.2, VPS13A, RBM17P2, RP11-504G3.4, RAB11FIP1P1, SNORC, NPIPB9, LGR4, HEATR1, CTD-2522E6.4, HAVCR1, TBC1D8, TEX22, SMG1P5, FARP2, OR1AA1P, TAS2R19, UBR4, ZNF658B, KYNU, RP11-241F15.10,
GULP1, NDUFB4P2, USP34, C2orf72, INTS2, RYKP1, RP11-357E16.1, HHIPL2, TRPM7, USP9X, RP11-289A15.1, BP-21264C1.1, ATR, AP4E1, TNPO1, HERC2P2, EIF3FP1, SLC34A3, PIKFYVE, DOCK5, MYO19, PARD3, RPTOR, FNIP1, RBM17P3,
FBXW8, SLC35B4, RP3-406A7.5, DNASE1L2, FANCC, SLC22A5, TASOR2, SMG1, ZNF207, FBXO22, TAS2R63P, CTC-461H2.2, SPECC1, CNTNAP3B, MAP7, HERC2, TRIM37, CDY5P, CDY9P, KIAA0753, TRPC1, SHPK, SPATA31G1, NKPD1, NAA25,
RP11-451H23.1, HSPD1P11, MC1R, TAS2R20, BLTP2, ZFP41, TM4SF20, SMC6, MYO18A, FLVCR1, EXOC6B, RP3-407E4.3, ZNF280A, UBE3C, GABRB3, GAPDHP16, RP11-317B17.4, GPT, GABRE, NUDT13, DDX18P5, RPL31P20, ZNF112, SNX18P7, NPLOC4,
L3HYPDH, ABCB8, RNF213, TICRR, SLC7A11, EYA4, KNTC1, DHX34, ALDH7A1P1, TCP11L1, RP11-745H7.1, SMCR8, ENO3, RP11-343C2.10, SNX18P13, RP11-757O6.6, COL7A1, RP11-241F15.1, IGFL1P1, CTD-2339M3.1, HNRNPA1P12, RP11-56B16.2, DDI1, CSPG4P11, HELLS,
SLC26A1, LIG3, FLNB, MTND5P19, FBXO17, RP5-862P8.2, WDR35, CASTOR3P, MAP3K12, VMP1, CNOT1, RP11-415D17.1, DENND11, URB1, FBXW10B, NANOGP5, GGN, TUBGCP5, LRP6, ACAD10, EDRF1, ZNF780B, SNX18P25, RALGAPB, PTCD3,
CYB5B, SNAP25, USP40, NPY4R, RAD50, DDX31, RP11-98J23.1, DHX57, RP11-123N4.4, NF1, MAPK6P3, RP11-568G11.4, ERCC6L2, PCDHAC1, DGKD, RIF1, FAN1, TAS2R18P, IFNE, SNX18P1Y, LRPPRC, PDCD11, TAS2R46, ROCK2, MAP4K3,
NCOR1, ZDBF2, RP11-562A8.1, TCEA1P3, SMAD2, NUFIP2, MED28P6, SYF2P2, UGGT1, RBMX2P1, RP5-1042K10.12, FADS1, AC007742.3, ELOCP26, ERCC6L, ACLY, RP11-619A10.1, RIC8B, TNS3, PHB2, ASPM, DCAF13P2, RP11-188C12.2, RP11-545J16.1
